Phenotype: Serrated intestinal polyps
Species: Homo sapiens
Database: Human Phenotype Ontology gene annotations
Description: The presence of multiple serrated polyps in the intestine. Unlike conventional adenomas, which are uniformly dysplastic, the vast majority of serrated lesions contain no dysplasia. The serrated class includes the hyperplastic polyps, which are not considered precancerous; sessile serrated polyps (also called sessile serrated adenomas); and traditional serrated adenomas. Sessile serrated polyps are larger on average and more often located in the proximal colon. Sessile serrated polyps have a more irregular surface, a pattern to the surface that has been called cloudlike, and indistinct edges compared with hyperplastic polyps. Sessile serrated polyps also have large open pits on the surface (type O pits) when viewed with magnification.
Identifier: HP:0032222
Parent terms: is a Intestinal polyposis

Genes with this phenotype in their diseases (1):
- RNF43 (ring finger protein 43): sessile serrated polyposis cancer syndrome (OMIM:617108)
